tRNA N(6)-L-threonylcarbamoyladenine synthase activity
Dictyostelium discoideum, Gene Ontology annotations

Catalysis of the reaction: L-threonylcarbamoyladenylate + adenine(37) in tRNA = AMP + N(6)-L-threonylcarbamoyladenine(37) in tRNA.

Identifier: GO:0061711
Synonyms: N(6)-L-threonylcarbamoyladenine synthase activity; t6A synthase activity
Parent terms: is a acyltransferase activity, transferring groups other than amino-acyl groups; is a catalytic activity, acting on a tRNA
Aspect: molecular function
Evidence codes: IEA electronic annotation

Genes annotated directly (2):
- DDB_G0267512 (hypothetical protein): enables, IEA
- DDB_G0291299 (hypothetical protein): enables, IEA
